GO Biological Process Annotations 2015
Organism: Homo sapiens
Source: Harmonizome

regulation of cgmp-mediated signaling: PTK2B, THBS1
  Any process that modulates the rate, frequency or extent of cGMP-mediated signaling. cGMP-mediated signaling is a series of molecular signals in which a cell uses cyclic GMP to convert an extracellular signal into a response. (Gene Ontology, GO_0010752)
response to gold nanoparticle: MPO, TNF
  Any process that results in a change in state or activity of a cell or an organism (in terms of movement, secretion, enzyme production, gene expression, etc.) as a result of a gold nanoparticle stimulus. (Gene Ontology, GO_1990268)
positive regulation of protein homodimerization activity: CRBN, MEF2C, PARK7, TIRAP, TRAF2, TRAF4
  Any process that increases the frequency, rate or extent of protein homodimerization, interacting selectively with an identical protein to form a homodimer. (Gene Ontology, GO_0090073)
cementum mineralization: ALPL
  The process in which calcium salts, mainly carbonated hydroxyapatite, are deposited into the initial acellular cementum. (Gene Ontology, GO_0071529)
pyridoxal 5'-phosphate salvage: PDXK
  Any process that generates pyridoxal 5'-phosphate, the active form of vitamin B6, from derivatives of it without de novo synthesis. (Gene Ontology, GO_0009443)
diadenosine tetraphosphate biosynthetic process: GARS1, KARS1
  The chemical reactions and pathways resulting in the formation of diadenosine tetraphosphate, a derivative of the nucleoside adenosine with four phosphate groups attached. (Gene Ontology, GO_0015966)
regulation of bone trabecula formation: CHAD, GREM1
  Any process that modulates the frequency, rate or extent of bone trabecula formation. (Gene Ontology, GO_1900154)
n-terminal peptidyl-proline dimethylation: NTMT1
  The methylation of the N-terminal proline of proteins to form the derivative N,N-dimethyl-L-proline. (Gene Ontology, GO_0018016)
response to lipid hydroperoxide: GPX1, GPX3, MGST1
  Any process that results in a change in state or activity of a cell or an organism (in terms of movement, secretion, enzyme production, gene expression, etc.) as a result of a lipid hydroperoxide stimulus. Lipid hydroperoxide is the highly reactive primary oxygenated products of polyunsaturated fatty acids. (Gene Ontology, GO_0006982)
mast cell cytokine production: CHGA, KIT
  Any process that contributes to cytokine production by a mast cell. (Gene Ontology, GO_0032762)
udp-n-acetylglucosamine catabolic process: MGAT1
  The chemical reactions and pathways resulting in the breakdown of UDP-N-acetylglucosamine, a substance composed of N-acetylglucosamine, a common structural unit of oligosaccharides, in glycosidic linkage with uridine diphosphate. (Gene Ontology, GO_0006049)
primary sex determination: MAP3K4, NR5A1, SOX9
  The sex determination process that results in the initial specification of sexual status of an individual organism. (Gene Ontology, GO_0007538)
endochondral bone growth: BNC2, DDR2, EVC, FGFR3, MSX2, OSTN
  The increase in size or mass of an endochondral bone that contributes to the shaping of the bone. (Gene Ontology, GO_0003416)
filtration diaphragm assembly: PTPRO
  The aggregation, arrangement and bonding together of a set of components to form a filtration diaphragm, a specialized cell-cell junction found between the cells of the excretory system, which provides a barrier for filtration of blood or hemolymph. (Gene Ontology, GO_0036058)
epiboly: MEGF8
  The expansion of one cell sheet over other cells or yolk. (Gene Ontology, GO_0090504)
chromosome breakage: HMGA2
  Regulated cleavage of the developing macronuclear genome at a limited number of chromosome breakage sites (CBS). The macronuclear destined segment (MDS) sequence adjacent to the CBS (or separated from it by a BES) receives a macronuclear telomere following chromosome breakage. (Gene Ontology, GO_0031052)
endosomal vesicle fusion: ANKFY1, RBSN, SAMD9L, VPS4A
  The homotypic fusion of endocytic vesicles to form or add to an early endosome. (Gene Ontology, GO_0034058)
positive regulation of metalloenzyme activity: ATP7A, CAV1, CDC42, CIB1, FGFR4, FXN
  Any process that activates, maintains or increases the rate activity of a metalloenzyme. A metalloenzyme is any enzyme that contains metal. (Gene Ontology, GO_0048554)
regulation of mirna catabolic process: PNPT1
  Any process that modulates the frequency, rate or extent of miRNA catabolic process. (Gene Ontology, GO_2000625)
isg15-protein conjugation: HERC5, ISG15, UBA7, UBE2E1, UBE2E2, UBE2L6
  The covalent addition to a protein of ISG15, a ubiquitin-like protein. (Gene Ontology, GO_0032020)
cellular response to misfolded protein: ATXN3, ATXN3L, HDAC6, STUB1, UBE2W
  Any process that results in a change in state or activity of a cell (in terms of movement, secretion, enzyme production, gene expression, etc.) as a result of a misfolded protein stimulus. (Gene Ontology, GO_0071218)
regulation of hepatocyte differentiation: FRZB, MESP1
  Any process that modulates the frequency, rate or extent of hepatocyte differentiation. (Gene Ontology, GO_0070366)
nitric oxide storage: GSTP1
  The accumulation and maintenance in cells or tissues of nitric oxide (NO). Nitric oxide is stored in the form of dinitrosyl-iron complexes, which are stabilized, and possibly sequestered, by binding to glutathione S-transferase proteins. (Gene Ontology, GO_0035732)
cell cycle comprising mitosis without cytokinesis: E2F8
  A mitotic cell cycle in which mitosis is completed but cytokinesis does not occur, resulting in a cell containing multiple nuclei each with a chromosomal complement of the original ploidy (usually 2N). (Gene Ontology, GO_0033301)
positive regulation of gonadotropin secretion: INHA, INHBA, INHBB, LEP
  Any process that activates or increases the frequency, rate or extent of the regulated release of a gonadotropin. (Gene Ontology, GO_0032278)
positive regulation of synaptic plasticity: ANAPC2, CDC20, CPLX2, NEUROD2, PTGS2
  A process that increases synaptic plasticity, the ability of synapses to change as circumstances require. They may alter function, such as increasing or decreasing their sensitivity, or they may increase or decrease in actual numbers. (Gene Ontology, GO_0031915)
response to methanol: SERPINA1
  Any process that results in a change in state or activity of a cell or an organism (in terms of movement, secretion, enzyme production, gene expression, etc.) as a result of a methanol stimulus. (Gene Ontology, GO_0033986)
phosphatidylserine exposure on apoptotic cell surface: XKR8
  A phospholipid scrambling process that results in the appearance of phosphatidylserine on the outer leaflet of the plasma membrane of an apoptotic cell, which acts as an 'eat-me' signal for engulfing cells. Phosphatidylserine is exposed on the apoptotic cell surface by a phospholipid scramblase activity. (Gene Ontology, GO_0070782)
glomerulus morphogenesis: KIRREL3, MEF2C, MTSS1
  The process in which the anatomical structures of the glomerulus are generated and organized. The glomerulus is a capillary tuft surrounded by Bowman's capsule in nephrons of the vertebrate kidney. (Gene Ontology, GO_0072102)
negative regulation of sequestering of triglyceride: ABHD5, OSBPL8, PNPLA2, PPARA, PPARG
  Any process that modulates the rate, frequency or extent of sequestering of triglyceride. Triglyceride sequestration is the process of binding or confining any triester of glycerol such that it is separated from other components of a biological system. (Gene Ontology, GO_0010891)
